Recruitment of NuMA to mitotic centrosomes
Homo sapiens, Harmonizome dataset Reactome Pathways

Link: http://www.reactome.org/PathwayBrowser/#/R-HSA-380320
Set type: pathway
Association: protein-pathway associations from curated pathways
Measurement: association by literature curation

Genes (11):
- TUBG1 (tubulin gamma 1)
- CCNB1 (cyclin B1)
- TUBGCP2 (tubulin gamma complex component 2)
- NUMA1 (nuclear mitotic apparatus protein 1)
- TUBG2 (tubulin gamma 2)
- TUBGCP6 (tubulin gamma complex component 6)
- NEDD1 (NEDD1 gamma-tubulin ring complex targeting factor)
- TUBGCP4 (tubulin gamma complex component 4)
- TUBGCP3 (tubulin gamma complex component 3)
- TUBGCP5 (tubulin gamma complex component 5)
- CDK1 (cyclin dependent kinase 1)
